Phenotype: resistance to chemicals: increased (yttrium chloride)
Species: Saccharomyces cerevisiae S288C
Database: Saccharomyces Genome Database phenotype annotations
Parent terms: is a resistance to chemicals: increased

Genes whose perturbation gives this phenotype (276):
- HRD1: null, systematic mutation set PMID:30233513
- KXD1: null, systematic mutation set PMID:30233513
- FPK1: null, systematic mutation set PMID:30233513
- YDR433W: null, systematic mutation set PMID:30233513
- UBP6: null, systematic mutation set PMID:30233513
- YGR026W: null, systematic mutation set PMID:30233513
- YML012C-A: null, systematic mutation set PMID:30233513
- MRPL23: null, systematic mutation set PMID:30233513
- DID2: null, systematic mutation set PMID:30233513
- EGD2: null, systematic mutation set PMID:30233513
- TCO89: null, systematic mutation set PMID:30233513
- MSP1: null, systematic mutation set PMID:30233513
- PAF1: null, systematic mutation set PMID:30233513
- ANY1: null, systematic mutation set PMID:30233513
- TUS1 (Rho family guanine nucleotide exchange factor TUS1): null, systematic mutation set PMID:30233513
- STE7: null, systematic mutation set PMID:30233513
- BLS1: null, systematic mutation set PMID:30233513
- PMP1: null, systematic mutation set PMID:30233513
- PAU7: null, systematic mutation set PMID:30233513
- OCA1: null, systematic mutation set PMID:30233513
- DOA1: null, systematic mutation set PMID:30233513
- YPR126C: null, systematic mutation set PMID:30233513
- YGR228W: null, systematic mutation set PMID:30233513
- AAC3: null, systematic mutation set PMID:30233513
- YNL296W: null, systematic mutation set PMID:30233513
- VAM6: null, systematic mutation set PMID:30233513
- RIM20 (Rim20p): null, systematic mutation set PMID:30233513
- ATG15 (triglyceride lipase ATG15): null, systematic mutation set PMID:30233513
- SNF7: null, systematic mutation set PMID:30233513
- CAX4: null, systematic mutation set PMID:30233513
- CTF8: null, systematic mutation set PMID:30233513
- VPS24: null, systematic mutation set PMID:30233513
- ELM1: null, systematic mutation set PMID:30233513
- NPL3: null, systematic mutation set PMID:30233513
- TPC1: null, systematic mutation set PMID:30233513
- END3 (End3p): null, systematic mutation set PMID:30233513
- THO2: null, systematic mutation set PMID:30233513
- RPL8B: null, systematic mutation set PMID:30233513
- MSH2: null, systematic mutation set PMID:30233513
- YDL068W: null, systematic mutation set PMID:30233513
- SRN2: null, systematic mutation set PMID:30233513
- VPS35: null, systematic mutation set PMID:30233513
- ARC18: null, systematic mutation set PMID:30233513
- SNF8: null, systematic mutation set PMID:30233513
- PTC1: null, systematic mutation set PMID:30233513
- UBP3: null, systematic mutation set PMID:30233513
- YJR087W: null, systematic mutation set PMID:30233513
- SCS7: null, systematic mutation set PMID:30233513
- FYV7: null, systematic mutation set PMID:30233513
- IOC3: null, systematic mutation set PMID:30233513
- RPL21A: null, systematic mutation set PMID:30233513
- BST1: null, systematic mutation set PMID:30233513
- IDH2: null, systematic mutation set PMID:30233513
- OST4: null, systematic mutation set PMID:30233513
- RPP1A: null, systematic mutation set PMID:30233513
- ISC1: null, systematic mutation set PMID:30233513
- MON2: null, systematic mutation set PMID:30233513
- CPR6: null, systematic mutation set PMID:30233513
- SMI1: null, systematic mutation set PMID:30233513
- STV1: null, systematic mutation set PMID:30233513
- HUB1: null, systematic mutation set PMID:30233513
- PHM8: null, systematic mutation set PMID:30233513
- SER2: null, systematic mutation set PMID:30233513
- CTF3: null, systematic mutation set PMID:30233513
- VPS9: null, systematic mutation set PMID:30233513
- MFA1: null, systematic mutation set PMID:30233513
- AIM23: null, systematic mutation set PMID:30233513
- YPT31: null, systematic mutation set PMID:30233513
- GRX4: null, systematic mutation set PMID:30233513
- MVB12: null, systematic mutation set PMID:30233513
- ELO3: null, systematic mutation set PMID:30233513
- RTC2: null, systematic mutation set PMID:30233513
- STP1: null, systematic mutation set PMID:30233513
- RAS1: null, systematic mutation set PMID:30233513
- SUR2: null, systematic mutation set PMID:30233513
- SAC3: null, systematic mutation set PMID:30233513
- RLF2: null, systematic mutation set PMID:30233513
- FLX1: null, systematic mutation set PMID:30233513
- SEC22: null, systematic mutation set PMID:30233513
- YOR105W: null, systematic mutation set PMID:30233513
- VPS36: null, systematic mutation set PMID:30233513
- VPS64: null, systematic mutation set PMID:30233513
- AAT2: null, systematic mutation set PMID:30233513
- RSC2: null, systematic mutation set PMID:30233513
- STE18: null, systematic mutation set PMID:30233513
- MON1 (guanine nucleotide exchange factor MON1): null, systematic mutation set PMID:30233513
- VPS27: null, systematic mutation set PMID:30233513
- YKL096C-B: null, systematic mutation set PMID:30233513
- INP53: null, systematic mutation set PMID:30233513
- MRPL28 (mitochondrial 54S ribosomal protein mL40 MRPL28): null, systematic mutation set PMID:30233513
- RCK1: null, systematic mutation set PMID:30233513
- CSF1: null, systematic mutation set PMID:30233513
- RHO4: null, systematic mutation set PMID:30233513
- YMR158C-A: null, systematic mutation set PMID:30233513
- SSN8: null, systematic mutation set PMID:30233513
- HXK2: null, systematic mutation set PMID:30233513
- TOP1: null, systematic mutation set PMID:30233513
- SPP1: null, systematic mutation set PMID:30233513
- YGL140C: null, systematic mutation set PMID:30233513
- MGA2: null, systematic mutation set PMID:30233513
- YGR139W: null, systematic mutation set PMID:30233513
- YTA7: null, systematic mutation set PMID:30233513
- BRP1: null, systematic mutation set PMID:30233513
- CEX1: null, systematic mutation set PMID:30233513
- VAM7: null, systematic mutation set PMID:30233513
- UBP2 (ubiquitin-specific protease UBP2): null, systematic mutation set PMID:30233513
- NBP2: null, systematic mutation set PMID:30233513
- YBR085C-A: null, systematic mutation set PMID:30233513
- RME1: null, systematic mutation set PMID:30233513
- BRO1: null, systematic mutation set PMID:30233513
- MOG1 (Ran GTPase-binding protein MOG1): null, systematic mutation set PMID:30233513
- TMA7: null, systematic mutation set PMID:30233513
- ORM2: null, systematic mutation set PMID:30233513
- OST3: null, systematic mutation set PMID:30233513
- YNR065C: null, systematic mutation set PMID:30233513
- GLG2: null, systematic mutation set PMID:30233513
- DEF1: null, systematic mutation set PMID:30233513
- PEP5: null, systematic mutation set PMID:30233513
- FLC2: null, systematic mutation set PMID:30233513
- DPL1 (sphinganine-1-phosphate aldolase DPL1): null, systematic mutation set PMID:30233513
- ATR1: null, systematic mutation set PMID:30233513
- SPO16: null, systematic mutation set PMID:30233513
- ASK10: null, systematic mutation set PMID:30233513
- BUL2: null, systematic mutation set PMID:30233513
- HSL1: null, systematic mutation set PMID:30233513
- CHS1: null, systematic mutation set PMID:30233513
- EMP70: null, systematic mutation set PMID:30233513
- TRM10: null, systematic mutation set PMID:30233513
- SLA1: null, systematic mutation set PMID:30233513
- AKR1: null, systematic mutation set PMID:30233513
- XRN1: null, systematic mutation set PMID:30233513
- YBR284W: null, systematic mutation set PMID:30233513
- SIR1: null, systematic mutation set PMID:30233513
- ERG2: null, systematic mutation set PMID:30233513
- FKS1: null, systematic mutation set PMID:30233513
- CNE1: null, systematic mutation set PMID:30233513
- LEM3: null, systematic mutation set PMID:30233513
- YSP2 (Ysp2p): null, systematic mutation set PMID:30233513
- RPS12 (40S ribosomal protein eS12 RPS12): null, systematic mutation set PMID:30233513
- YGR039W: null, systematic mutation set PMID:30233513
- UPF3: null, systematic mutation set PMID:30233513
- FAR1 (cyclin-dependent protein serine/threonine kinase inhibiting protein FAR1): null, systematic mutation set PMID:30233513
- VPS4 (AAA family ATPase VPS4): null, systematic mutation set PMID:30233513
- YCK1: null, systematic mutation set PMID:30233513
- KEX1: null, systematic mutation set PMID:30233513
- TRP2: null, systematic mutation set PMID:30233513
- YEL045C: null, systematic mutation set PMID:30233513
- HIT1: null, systematic mutation set PMID:30233513
- MAL11: null, systematic mutation set PMID:30233513
- KAR3: null, systematic mutation set PMID:30233513
- GLY1: null, systematic mutation set PMID:30233513
- SSK2: null, systematic mutation set PMID:30233513
- PTP2: null, systematic mutation set PMID:30233513
- VPS28: null, systematic mutation set PMID:30233513
- YCR087C-A (uncharacterized protein): null, systematic mutation set PMID:30233513
- OAR1: null, systematic mutation set PMID:30233513
- TOF1: null, systematic mutation set PMID:30233513
- SLG1: null, systematic mutation set PMID:30233513
- POP2: null, systematic mutation set PMID:30233513
- LSM1: null, systematic mutation set PMID:30233513
- SEM1: null, systematic mutation set PMID:30233513
- DSE4: null, systematic mutation set PMID:30233513
- NPR2: null, systematic mutation set PMID:30233513
- SKY1: null, systematic mutation set PMID:30233513
- GIM3 (tubulin-binding prefolding complex subunit GIM3): null, systematic mutation set PMID:30233513
- AIM10 (putative proline--tRNA ligase AIM10): null, systematic mutation set PMID:30233513
- SNT309: null, systematic mutation set PMID:30233513
- GAS1 (1,3-beta-glucanosyltransferase GAS1): null, systematic mutation set PMID:30233513
- YJL120W: null, systematic mutation set PMID:30233513
- GPH1: null, systematic mutation set PMID:30233513
- BEM1: null, systematic mutation set PMID:30233513
- OPI8: null, systematic mutation set PMID:30233513
- WHI3: null, systematic mutation set PMID:30233513
- PHO23: null, systematic mutation set PMID:30233513
- SKO1: null, systematic mutation set PMID:30233513
- NHX1: null, systematic mutation set PMID:30233513
- GAG1: null, systematic mutation set PMID:30233513
- SHE4: null, systematic mutation set PMID:30233513
- ENT4: null, systematic mutation set PMID:30233513
- RBL2: null, systematic mutation set PMID:30233513
- ROM2: null, systematic mutation set PMID:30233513
- ATS1: null, systematic mutation set PMID:30233513
- RRT7 (Rrt7p): null, systematic mutation set PMID:30233513
- NPR3: null, systematic mutation set PMID:30233513
- YOL107W: null, systematic mutation set PMID:30233513
- YDR442W: null, systematic mutation set PMID:30233513
- TPD3: null, systematic mutation set PMID:30233513
- VPS25: null, systematic mutation set PMID:30233513
- VPS17: null, systematic mutation set PMID:30233513
- STE4: null, systematic mutation set PMID:30233513
- STP22: null, systematic mutation set PMID:30233513
- SWI4: null, systematic mutation set PMID:30233513
- SAM37: null, systematic mutation set PMID:30233513
- PAI3: null, systematic mutation set PMID:30233513
- SRP40: null, systematic mutation set PMID:30233513
- FES1: null, systematic mutation set PMID:30233513
- IRC14: null, systematic mutation set PMID:30233513
- VAM10: null, systematic mutation set PMID:30233513
- YDR455C: null, systematic mutation set PMID:30233513
- MET18: null, systematic mutation set PMID:30233513
- VID24: null, systematic mutation set PMID:30233513
- KEX2: null, systematic mutation set PMID:30233513
- YDR514C: null, systematic mutation set PMID:30233513
- CLB2: null, systematic mutation set PMID:30233513
- DOA4: null, systematic mutation set PMID:30233513
- ACB1: null, systematic mutation set PMID:30233513
- THP1: null, systematic mutation set PMID:30233513
- URE2: null, systematic mutation set PMID:30233513
- SIN3 (transcriptional regulator SIN3): null, systematic mutation set PMID:30233513
- SRV2: null, systematic mutation set PMID:30233513
- YKL053W: null, systematic mutation set PMID:30233513
- PSG1: null, systematic mutation set PMID:30233513
- SAC1: null, systematic mutation set PMID:30233513
- ATG39: null, systematic mutation set PMID:30233513
- BUB3: null, systematic mutation set PMID:30233513
- YCR050C: null, systematic mutation set PMID:30233513
- VRP1: null, systematic mutation set PMID:30233513
- GET1: null, systematic mutation set PMID:30233513
- YPL136W: null, systematic mutation set PMID:30233513
- SIW14: null, systematic mutation set PMID:30233513
- ELO2: null, systematic mutation set PMID:30233513
- MCM16: null, systematic mutation set PMID:30233513
- SDS3: null, systematic mutation set PMID:30233513
- IDH1: null, systematic mutation set PMID:30233513
- CKA2 (casein kinase 2 catalytic subunit CKA2): null, systematic mutation set PMID:30233513
- TSC3: null, systematic mutation set PMID:30233513
- FYV10: null, systematic mutation set PMID:30233513
- CKB1: null, systematic mutation set PMID:30233513
- ERG24: null, systematic mutation set PMID:30233513
- VPS5: null, systematic mutation set PMID:30233513
- ERG3 (C-5 sterol desaturase): null, systematic mutation set PMID:30233513
- VPS60: null, systematic mutation set PMID:30233513
- GET3: null, systematic mutation set PMID:30233513
- TVS1: null, systematic mutation set PMID:30233513
- MDY2: null, systematic mutation set PMID:30233513
- RPL40A: null, systematic mutation set PMID:30233513
- RCN2: null, systematic mutation set PMID:30233513
- BEM2: null, systematic mutation set PMID:30233513
- KRE1: null, systematic mutation set PMID:30233513
- VTA1: null, systematic mutation set PMID:30233513
- VPS20 (ESCRT-III subunit protein VPS20): null, systematic mutation set PMID:30233513
- SKA1: null, systematic mutation set PMID:30233513
- YDR203W: null, systematic mutation set PMID:30233513
- KRE6: null, systematic mutation set PMID:30233513
- RPL37B: null, systematic mutation set PMID:30233513
- COA1: null, systematic mutation set PMID:30233513
- YCR023C: null, systematic mutation set PMID:30233513
- YNR005C: null, systematic mutation set PMID:30233513
- YPL205C: null, systematic mutation set PMID:30233513
- UTH1: null, systematic mutation set PMID:30233513
- STE50: null, systematic mutation set PMID:30233513
- OPT2: null, systematic mutation set PMID:30233513
- NPP1: null, systematic mutation set PMID:30233513
- COQ3 (hexaprenyldihydroxybenzoate methyltransferase): null, systematic mutation set PMID:30233513
- SRB8: null, systematic mutation set PMID:30233513
- ARO1: null, systematic mutation set PMID:30233513
- BUL1: null, systematic mutation set PMID:30233513
- VPS30: null, systematic mutation set PMID:30233513
- KIN3: null, systematic mutation set PMID:30233513
- LCB3: null, systematic mutation set PMID:30233513
- PRO1: null, systematic mutation set PMID:30233513
- ATP7 (F1F0 ATP synthase subunit d): null, systematic mutation set PMID:30233513
- RAD2 (ssDNA endodeoxyribonuclease RAD2): null, systematic mutation set PMID:30233513
- YLR217W: null, systematic mutation set PMID:30233513
- YOL162W: null, systematic mutation set PMID:30233513
- PAP2: null, systematic mutation set PMID:30233513
- MAK10: null, systematic mutation set PMID:30233513
- EOS1: null, systematic mutation set PMID:30233513
- MRPL49: null, systematic mutation set PMID:30233513
- ENT2: null, systematic mutation set PMID:30233513
- ARV1 (sterol homeostasis protein ARV1): null, systematic mutation set PMID:30233513
- DCR2: null, systematic mutation set PMID:30233513
- YCR025C: null, systematic mutation set PMID:30233513
- DIE2 (dolichyl-P-Glc:Glc(2)Man(9)GlcNAc(2)-PP-dolichol alpha-1,2- glucosyltransferase): null, systematic mutation set PMID:30233513
- TRK2: null, systematic mutation set PMID:30233513
- DID4: null, systematic mutation set PMID:30233513
